Small Lymphocytic Lymphoma
Homo sapiens, Harmonizome dataset DisGeNET Gene-Disease Associations

Link: https://www.disgenet.org/browser/0/1/0/C0855095
Set type: disease
Association: gene-disease associations curated from genetic association studies
Measurement: genetic association by data aggregation from genome-wide association and other genetic association studies

Genes (102):
ACOXL, ACTA2, ARL11, ATM, BAK1, BANK1, BCL2, BCL2L11, BMF, BTK, BTLA, C11orf21, CASP10, CASP8, CCL13, CCND1, CCR8, CD22, CD40LG, CD5, CD79A, CDKN1B, CFLAR, CIB1, CIB3,
CLPTM1L, CSRNP1, DTNB, ELL2, ETS1, ETS2, FARP2, FAS, GPR37, GRAMD1B, HDLBP, HLA-DQA1, HLA-DQA2, HLA-DRB1, HYCC2, IBTK, IFNGR2, IGH, IKZF2, IKZF3, IL12A, IL13, IL7R, ILRUN, IPCEF1,
IRF4, IRF8, ITGA4, ITGAX, KALRN, KMT2A, KRT20, LEF1, LOC102723407, LOC102724971, LPP, LRRC34, LTB, MGAT5, MME, MS4A1, MUM1, MYNN, NCAPH2, NCK1, NOTCH1, OAS3, OPRM1, P2RX7, PIK3CA,
PIK3CB, PIK3CD, PIK3CG, PIM1, POT1, PRKD2, QPCT, RAD51, RAD51AP1, RFX7, RHOU, RPS15, RPS6KB1, RREB1, SELL, SERPINB6, SKP2, SLC28A1, SLC35B2, SP110, SP140, TNF, TP53, TRAF2, TSBP1,
ULK4, VMP1
